Organism: Rattus norvegicus
Source: Gene Ontology annotations
Aspect: biological process
Evidence codes: IBA biological aspect of ancestor; IDA direct assay; IEA electronic annotation; ISO sequence orthology; TAS traceable author statement

Genes annotated directly (4):
- Cyp3a2 (cytochrome P450, family 3, subfamily a, polypeptide 2): involved in, ISO
- Fgf23 (fibroblast growth factor 23): involved in, IEA; ISO
- Cyp24a1 (cytochrome P450, family 24, subfamily a, polypeptide 1): involved in, IDA PMID:10231362; TAS PMID:12048211; IDA PMID:16617161; IBA; 2 more
- Cyp27b1 (cytochrome P450, family 27, subfamily b, polypeptide 1): involved in, IDA PMID:9333115; IBA; ISO

GO term: vitamin D catabolic process
The chemical reactions and pathways resulting in the breakdown of vitamin D, any of a group of related, fat-soluble compounds that are derived from delta-5,7 steroids and play a central role in calcium metabolism. Specific forms of vitamin D include calciferol (ergocalciferol; vitamin D2) and cholecalciferol (calciol; vitamin D3).
Identifier: GO:0042369
Synonyms: vitamin D breakdown; vitamin D catabolism; vitamin D degradation
Parent terms: is a steroid catabolic process; is a vitamin D metabolic process; is a fat-soluble vitamin catabolic process
